Compounds and their targets, Probes & Drugs
Organism: Homo sapiens

PD194568: EPHB3 (inhibitor; covalent)
PD005417: EPHB4 (biochemical pActivity 4.8)
PD129715: EPHB4 (biochemical pActivity 5.21)
PD243092: EPHB4 (biochemical pActivity 5.82; cellular pActivity 5.99)
PD005414: EPHB4 (biochemical pActivity 6.1; cellular pActivity 6.13)
PD005413: EPHB4 (biochemical pActivity 6.24)
PD218555: EPHB4 (biochemical pActivity 6.52); FYN (biochemical pActivity 5.93)
PD005418: EPHB4 (biochemical pActivity 6.62)
PD005412: EPHB4 (biochemical pActivity 6.66; cellular pActivity 6.05)
PD005416: EPHB4 (biochemical pActivity 7.4; cellular pActivity 6.76)
CGI-1842: EPHB4 (inhibitor; drug target); ERBB4 (modulator)
GW458344A: EPHB6 (inhibitor; biochemical pActivity 6.4)
Ibuprofenamide: EPHX1 (biochemical pActivity 4.02)
PD189763: EPHX1 (biochemical pActivity 4.26); EPHX2 (biochemical pActivity 7.96; cellular pActivity 8.52)
PD189810: EPHX1 (biochemical pActivity 4.38); KCNH2 (biochemical pActivity 5.05); EPHX2 (biochemical pActivity 8.4; cellular pActivity 7.96)
PD189765: EPHX1 (biochemical pActivity 4.55); EPHX2 (biochemical pActivity 7.7; cellular pActivity 7.52)
PD189790: EPHX1 (biochemical pActivity 4.62); EPHX2 (biochemical pActivity 8.52)
PD189785: EPHX1 (biochemical pActivity 4.66); EPHX2 (biochemical pActivity 8.4)
PD242287: EPHX1 (biochemical pActivity 4.75); GAA (biochemical pActivity 4.25)
PD189929: EPHX1 (biochemical pActivity 4.85); CYP2D6 (biochemical pActivity 5.0); EPHX2 (biochemical pActivity 8.15; cellular pActivity 5.52)
DODECYLAMINE: EPHX1 (biochemical pActivity 4.89); DNM1 (biochemical pActivity 4.89)
PD179437: EPHX1 (biochemical pActivity 5.38); EPHX2 (biochemical pActivity 5.38)
PD179413: EPHX1 (biochemical pActivity 5.42); EPHX2 (biochemical pActivity 5.42)
OSM-S-53: EPHX1 (biochemical pActivity 5.63)
PD119524: EPHX1 (biochemical pActivity 5.67)
PD241645: EPHX1 (biochemical pActivity 5.72); HPGD (biochemical pActivity 4.9)
PD241409: EPHX1 (biochemical pActivity 5.82)
TM-2-51: EPHX1 (biochemical pActivity 5.89)
PD179412: EPHX1 (biochemical pActivity 5.91); EPHX2 (biochemical pActivity 5.92)
PD217030: EPHX1 (biochemical pActivity 6.25)
PD241783: EPHX1 (biochemical pActivity 6.32)
PD218571: EPHX1 (biochemical pActivity 6.52)
N-Cyclohexyl-N'-(Propyl)Phenyl Urea: EPHX1 (biochemical pActivity 6.54); EPHX2 (inhibitor)
MMV665852: EPHX1 (biochemical pActivity 6.58); EPHX2 (biochemical pActivity 7.55)
PD179553: EPHX1 (biochemical pActivity 6.64); EPHX2 (biochemical pActivity 6.64)
TRANS-4-PHENYLCHALCONE OXIDE: EPHX1 (biochemical pActivity 6.7)
WAY-345995: EPHX1 (biochemical pActivity 6.72)
N-Cyclohexyl-N'-(4-Iodophenyl)Urea: EPHX1 (biochemical pActivity 6.92); EPHX2 (inhibitor; biochemical pActivity 6.85)
CUDA: EPHX1 (biochemical pActivity 7.0)
PD241358: EPHX1 (biochemical pActivity 7.0)
